# positive regulation of alpha-beta T cell activation

Organism: Rattus norvegicus
Source: Gene Ontology annotations
Aspect: biological process
Evidence codes: IEA electronic annotation

Any process that activates or increases the frequency, rate or extent of alpha-beta T cell activation.

Genes annotated directly (1):
- Il23a (interleukin 23 subunit alpha): involved in, IEA

Further genes annotated to more specific terms (73):
Ada Anxa1 Ap3b1 Ap3d1 Blm Brd2 Brd4 Cbfb Ccl19 Ccr2 Cd1d1 Cd24 Cd28 Cd3e Cd55 Cd80 Cd81 Cd83 Ep300 Foxp3 Gimap5 Gli3 Gpr65 Hlx Ihh
Ikzf1 Il12a Il12b Il12rb1 Il12rb2 Il18 Il2rg Il4r Il6 Irgm Klhl25 Lgals5 Lilrb4 Malt1 Mir326 Nckap1l Nfkbid Nfkbiz Nkap Nlrp3 Opa1 Pnp Prkcq Prkcz Ptpn22
Ptprc Rara Rasal3 Rhoa Ripk2 RT1-A2 RT1-CE16 RT1-Da RT1-Db1 Runx1 Runx3 Sash3 Shb Shh Socs1 Socs5 Syk Tgfbr2 Tnfsf4 Xcl1 Zap70 Zbtb16 Zbtb7b

Identifier: GO:0046635
Synonyms: positive regulation of alpha-beta T lymphocyte activation; positive regulation of alpha-beta T-cell activation; positive regulation of alpha-beta T-lymphocyte activation; up regulation of alpha-beta T cell activation; up-regulation of alpha-beta T cell activation; upregulation of alpha-beta T cell activation
Parent terms: is a regulation of alpha-beta T cell activation; is a positive regulation of T cell activation
Regulates: positively regulates alpha-beta T cell activation
Child terms with annotated genes: positive regulation of alpha-beta T cell differentiation (53); positive regulation of alpha-beta T cell proliferation (27); positive regulation of NK T cell activation (8); positive regulation of CD4-positive, alpha-beta T cell activation (42); positive regulation of CD8-positive, alpha-beta T cell activation (9)
